# PMC4646463 F1

Organism: Homo sapiens
Source: Enrichr library PFOCR Pathways 2023
Set type: genes read from a pathway figure of a published paper
Resource: https://pfocr.wikipathways.org/

Genes (9):
- AREG (amphiregulin)
- EGF (epidermal growth factor)
- EGFR (epidermal growth factor receptor)
- HHIP (hedgehog interacting protein)
- MTOR (mechanistic target of rapamycin kinase)
- PTCH1 (patched 1)
- RPS6 (ribosomal protein S6)
- SMO (smoothened, frizzled class receptor)
- SUFU (SUFU negative regulator of hedgehog signaling)

Study: PMC4646463
